Serine/threonine PP1-alpha (PPP1CA)
Therapeutic Target Database, successful target

Gene: PPP1CA
Synonyms: Serine/threonine-protein phosphatase PP1-alpha catalytic subunit; Protein phosphatase 1alpha; PPP1A; PP-1A
Class: Phosphoric monoester hydrolase
EC number: EC 3.1.3.16
Function: Protein phosphatase 1 (PP1) is essential for cell division, and participates in the regulation of glycogen metabolism, muscle contractility and protein synthesis. Involved in regulation of ionic conductances and long-term synaptic plasticity. May play an important role in dephosphorylating substrates such as the postsynaptic density-associated Ca(2+)/calmodulin dependent protein kinase II. Component of the PTW/PP1 phosphatase complex, which plays a role in the control of chromatin structure and cell cycle progression during the transition from mitosis into interphase. Regulates NEK2 function in terms of kinase activity and centrosome number and splitting, both in the presence and absence of radiation-induced DNA damage. Regulator of neural tube and optic fissure closure, and enteric neural crest cell (ENCCs) migration during development. In balance with CSNK1D and CSNK1E, determines the circadian period length, through the regulation of the speed and rhythmicity of PER1 and PER2 phosphorylation. May dephosphorylate CSNK1D and CSNK1E. Dephosphorylates the 'Ser-418' residue of FOXP3 in regulatory T-cells (Treg) from patients with rheumatoid arthritis, thereby inactivating FOXP3 and rendering Treg cells functionally defective. Dephosphorylates CENPA. Dephosphorylates the 'Ser-139' residue of ATG16L1 causing dissociation of ATG12-ATG5-ATG16L1 complex, thereby inhibiting autophagy. Protein phosphatase that associates with over 200 regulatory proteins to form highly specific holoenzymes which dephosphorylate hundreds of biological targets.

Drugs by highest clinical status
Approved: Cantharidin (inhibitor)
Investigative: PALASONIN (inhibitor); TAUTOMYCIN (inhibitor); CANTHARIDIC_ACID (inhibitor); MICROCYSTIN-LR (inhibitor); NORCANTHARIDIN (inhibitor)
